Organism: Homo sapiens
Source: ChEA3 tissue library, hematopoietic
Content: genes co-expressed with the factor in samples of this tissue

Co-expressed genes (300):
NDUFB1P2, MAML1, RP11-715J22.1, FBXW5, FLII, SERPINE3, TBC1D9B, CSNK1G2, ARHGAP45, ZC3H3, TELO2, PPP6R1, GNAI2, RP11-694I15.7, PGAM4P1, FBXL19, RRM1, TMEM102, CSK, PARP10, ANAPC2, KCNAB2, GRK2, PKN1, SUN2,
CORO1A, NELFB, U2AF2, FAM86MP, RP11-435I10.5, RALY, CACYBPP1, APH1A, PFKL, PREX1, AKT1, EEF2, CAPN1, DGKZ, ZBTB12, BRD9, ATP13A1, MGAT1, CFL1, MAZ, P2RY8, PRR12, CHTF8, PLEKHO1, MTA1,
LIMD2, GNB1, CIC, ARHGEF2, RP11-343C2.11, INPPL1, MYH9, LPCAT1, PFN1, SBNO2, NEURL4, PPP1R9B, CAPN15, CLCN7, CORO1B, TRAF7, PBX2, FUT7, ISY1-RAB43, DCAF15, ZNF768, ARHGDIA, CYBA, DPP7, DOCK2,
CAMKV, TRIM28, SEPTIN9, TMC8, RASAL3, ATXN7L3, HAUS8P1, HNRNPUL1, PCDH8, NDUFA5P6, RP11-311H10.7, SNRNP70, AP000435.3, ABHD17A, GMIP, CEP131, RP11-512N21.1, NEUROD4, BTBD2, NOP9, SLC38A10, U82670.9, ABHD16B, IMPDH1, RP11-11L12.2,
NCOR2, PIEZO1, ACTG1, SREBF2, RPL10A, UBL3, CTC-303L1.1, TSC22D4, CARD9, GRAMD4, INPP5D, PLXND1, ATP6AP1, IDH2, AGPAT2, PTBP1, ACADVL, SBF1, HMG20B, PHRF1, RP11-787P24.2, ABCD1, RP11-142L4.3, FRMD7, TWF2,
HSD3BP2, SRRT, DGCR2, SF3A2, SASH3, RP11-51E20.1, LRCH4, NRROS, RGS19, ARHGAP4, RAPGEF1, GANAB, WDR82, USF2, FLNA, ITM2C, RPL28, TYK2, DCTN1, SDF4, MYO1G, PRPF19, PCBP1, TLN1, TP53I13,
AP1B1, MTND3P19, RPS2P5, USP19, SCAF1, DBNL, USP5, ACTN4, UBA1, HNRNPK, PPAN-P2RY11, RPS6KA4, TMEM129, CLPTM1, MAN2B1, TMEM259, SENP3, INTS1, MARK2, HNRNPUL2-BSCL2, LSP1, HNRNPL, S1PR4, UNC13D, RAB40C,
TNRC18, ARHGEF1, MNMIP1, NUP210, RP11-20P5.2, CHD3, EIF4A1, STAT6, EIF4H, SLC52A2, NUMA1, GPS1, MACROH2A1, ANXA6, NOTCH1, FAM78A, ZDHHC8, INO80E, KHSRP, RNF130, UBTF, CLSTN1, GNB2, LMF2, HDAC10,
SCRIB, GPX1, CPSF1, ZNF316, RGS14, RASGRP2, PPP6R2, NOP53, TLE5, PRRC2A, GSDMD, MBOAT7, ILF3, SH3BP5L, RAB5C, ACTR1B, CNOT3, FPGS, DPP3, MTA2, LMNB1, KLF16, BLTP2, MEGF6, FAAH,
RP11-358N4.6, PTTG1IP, RIN3, RPS8, RPL27A, SMARCB1, DNAJC4, RBM42, ESYT1, PPP1R12C, RPL7A, TMEM109, RAVER1, MAPK8IP3, PCNX3, TSC22D3, ZNF598, SIPA1, DNAJC5, MYO9B, UNC93B1, SLC16A13, RP11-480O10.2, SH3BP1, ATP2A3,
AL513122.1, MSN, CCAR2, CHST11, GTF3C1, RP1-179P9.3, PNPLA6, RPS6KA1, ERF, GRK6, ZNF865, TNFRSF1A, TAGLN2, ATXN2L, NDOR1, CCDC106, GTPBP6, DAZAP1, RNF166, CICP14, TPP1, RP11-345K9.3, HLA-A, RAI1, ARPC1B,
ZNF710, AP5Z1, SEC61A1, EFHD2, CTC-559E9.2, RAB35, LMNB2, PLXNB2, RPS2, CDC37, EDC4, RPL12P43, WDTC1, FES, CENPB, DNM2, CLASRP, RP11-958N24.1, SND1, RP1-130G2.1, ARAP1, MRPS21P2, NHERF1, SF1, HLA-C

Transcription factor: ZBED1 (zinc finger BED-type containing 1)
